Organism: Homo sapiens
Source: ChEA3 tissue library, cervix
Content: genes co-expressed with the factor in samples of this tissue

Co-expressed genes (300):
CTXN1, NKX2-1, EFNA2, AL034550.1, DLX3, NICOL1, RTN4R, RP11-342M3.2, CYCSP6, HPD, CBFA2T3, RP11-80H5.5, MRPL41, LRFN1, LRRC26, SNCG, NME4, CHCHD10, FOXO6, SOX18, CPLX1, RTN4RL1, EMC6, ATP6V0C, BARX1,
CACNG3, CALY, AC003006.7, RP11-352E6.2, RPL36, CTD-2410N18.5, KLF18, MLF2, ALKBH7, GSTA3, CLPP, S1PR5, TMEM160, PRRX2, USP2, PRR7, NRGN, FAM78A, ABCC11, MIF, NDUFB10, RTN4RL2, INPP5J, GATA5, CTC-554D6.1,
RPRM, OTX1, GFY, FAM171A2, REEP6, SGCA, PAFAH1B3, MMP15, BPIFB4, GPX4, CTD-2008P7.6, GADD45GIP1, SDF2L1, MRPS34, HSPB7, HEY2, GJD3, DPM3, DNMT3L, CH507-9B2.2, LAGE3, SYT7, TRIM6-TRIM34, SYCE3, CTD-2134P3.2,
SRIP3, EGLN1P1, AC009299.5, MRPL4, PVRIG2P, CTU1, RP5-862P8.3, MRPL23, AC009065.1, CAMK2N2, C19orf81, RP11-425L10.1, RPLP2P1, SPDYC, CCDC116, RNASEK, ISL2, MRPL34, CXorf58, ECH1, COX5B, ORAI1, MNX1, HOXD4, TLX3,
DRD4, SHD, CTB-162E12.1, POLRMTP1, NHLH1, WNT6, RP5-1061H20.3, SYNGR3, CCNO, CCDC169-SOHLH2, LMAN2, URGCP-MRPS24, RP11-831H9.11, AC006011.4, ETV2, WBP2, CEBPA, SLC25A22, C19orf53, NDUFA3, ZNF296, ATP5F1D, ITPKA, C6orf136, AC112497.1,
RS1, MKRN4P, NXPH4, RTN2, OAF, RP1-169K13.3, PLPPR2, MPV17L2, GRINA, RNF126, CTAG2, ENTPD2, CSAG1, RAB5C, XTBD1P1, GAMT, PLIN4, GET3, SPATC1L, FZD2, RWDD4P2, TSR3, KREMEN2, NKD2, CSAG4,
RHOV, RP11-159J3.1, RP11-313M3.1, RBMXL2, PEMT, PPM1J, AMHR2, MRPS12, PFDN6, AC129492.1, ADAMTSL5, AC018755.16, LYPD3, IGSF8, AKT1S1, AC009336.19, CTD-2616J11.11, FAM174C, NR2F6, RP1-179P9.3, IDH3G, PAGE1, BPIFA2, CXXC1, HOXC13,
CTD-3148I10.9, GSK3A, SELENOO, CCDC124, DNMT3B, HRCT1, RPS16P9, RHOT1P3, NRTN, TUFM, POLR2L, PDXP, GALR3, RP11-174O3.1, MEIOSIN, TUBB8P5, YBX1P2, RP1-4G17.5, MCAT, CBX4, MRPL12, RBPMS2, CYB5R3, RTL8A, RP11-317N8.4,
PEBP4, PHOSPHO1, ROGDI, FBXL16, CROCCP1, ATN1, MEF2B, SLC39A3, MSMP, INO80B, UBE2M, GDPD3, ZNF579, CTC-435M10.3, FOXL2, FLYWCH2, CHCHD6, NAA38, ISM1, SNRPD2, CDKN2A, RP11-251G23.2, PIK3R2, GIP, MT-ND4,
SNRNP25, SOX12, LY6E, KIF12, TRIR, MON1A, IQSEC2, EXOSC4, RPL18AP15, MIR1199, METTL26, CLDND2, MTND1P15, PAK4, CBX8, RP11-474G23.1, SALL4P1, CCDC85B, CCDC51, NIPSNAP1, RPL24P7, RPS15, TLE5, DHRSX, PPIAP22,
MAGEB6, SERPINH1, PEX14, TESK1, DENND10P1, TESC, GPER1, H3P44, MAPK4, GIPC3, VKORC1, TFPT, ZGLP1, HECTD3, JOSD2, CTD-2269E23.2, RARG, RP11-15K19.2, C1QL4, CCDC107, RPLP2, HCN2, RTL8C, JSRP1, IGHVII-44-2,
ZNF777, RP11-446E24.4, FBXL15, FOXA1, PIERCE1, SNTA1, CLTB, BBLN, TLE2, PHLDA2, RP11-889L3.4, SMIM1, POLDIP3, NR1H2, ENTREP3, GOLGA8F, TMEM147, BORCS6, AC098831.4, RP11-736N17.11, TMUB1, ELANE, SBK2, EVI5L, CITED4

Transcription factor: NKX2-8 (NK2 homeobox 8)
